# cd177

Organism: Homo sapiens
Source: Harmonizome dataset GeneRIF Biological Term Annotations
Set type: biological term
Association: gene-biological term associations from literature-supported statements describing functions of genes
Measurement: association by literature curation

CD177 molecule. This gene encodes a glycosyl-phosphatidylinositol (GPI)-linked cell surface glycoprotein that plays a role in neutrophil activation. The protein can bind platelet endothelial cell adhesion molecule-1 and function in neutrophil transmigration. Mutations in this gene are associated with myeloproliferative diseases. Over-expression of this gene has been found in patients with polycythemia rubra vera. Autoantibodies against the protein may result in pulmonary transfusion reactions, and it may be involved in Wegener's granulomatosis. A related pseudogene, which is adjacent to this gene on chromosome 19, has been identified. [provided by RefSeq, Apr 2014] (NCBI Entrez Gene Database, 57126)

Genes (3):
CD177 PECAM1 PRTN3
